chromosome 1q21.1 deletion syndrome
Rattus norvegicus, Rat Genome Database disease ontology annotations

A chromosomal deletion syndrome that has material basis in a contiguous deletion of the 1q21.1 region on chromosome 1 and is characterized by an increases the risk of delayed development, intellectual disability, physical abnormalities, and neurological and psychiatric problems.

Identifier: DOID:0060411
Synonyms: 1q21.1 contiguous gene deletion; 1q21.1 Deletion; 1q21.1 Microdeletion; 1q21.1 microdeletion syndrome; chromosome 1q21.1 deletion syndrome, 1.35-Mb
Parent terms: is a chromosomal deletion syndrome; is a Macrocephaly; is a Multiple Abnormalities
Evidence codes: ISO sequence orthology

Genes annotated directly (2):
- Gja5 (gap junction protein, alpha 5): ISO from CTD
- Gja8 (gap junction protein, alpha 8): ISO from CTD; ISO from ClinVar PMID:25741868
